# HIF-1-alpha transcription factor network

Organism: Homo sapiens
Source: Harmonizome dataset PID Pathways
Set type: pathway
Association: protein-pathway associations from curated pathways
Measurement: association by literature curation

Genes (65):
GATA2 JUN HK1 EP300 BNIP3 PFKL ARNT HNF4A EDN1 EGLN3 SMAD3 BHLHE41 CREB1 ENG PLIN2 CXCR4 SP1 NOS2 NDRG1 FOS ID2 HDAC7 LDHA BHLHE40 SMAD4
FURIN AKT1 ADM TFRC TF MCL1 ABCB1 LEP NCOA1 HIF1A EPO GCK PKM NPM1 VEGFA TERT PGM1 SERPINE1 CREBBP HK2 PFKFB3 HMOX1 ALDOA EGLN1 SLC2A1
ITGB2 CXCL12 ENO1 CITED2 TFF3 FECH NT5E ETS1 CA9 NCOA2 PGK1 COPS5 CP ABCG2 IGFBP1

Link: http://public.ndexbio.org/#/network/20ef2b81-6193-11e5-8ac5-06603eb7f303
